Organism: Rattus norvegicus
Source: Rat Genome Database disease ontology annotations
Evidence codes: ISO sequence orthology

Genes annotated directly (1):
- Kmt2d (lysine methyltransferase 2D): disease progression, ISO PMID:26722499

Further genes annotated to more specific terms (2):
- Setd2 (SET domain containing 2, histone lysine methyltransferase)
- Stat5b (signal transducer and activator of transcription 5B)

Disease: gastrointestinal lymphoma
Identifier: DOID:903
Parent terms: is a lymphoma; is a gastrointestinal system cancer
Child terms with annotated genes: small intestine lymphoma (2)
